# PRKAR1A

Organism: Homo sapiens
Source: Harmonizome dataset MSigDB Cancer Gene Co-expression Modules
Set type: co-expressed gene
Association: gene-gene associations by co-expression of genes across collections of microarray samples
Measurement: gene expression by microarray or RNA-seq

protein kinase, cAMP-dependent, regulatory, type I, alpha. cAMP is a signaling molecule important for a variety of cellular functions. cAMP exerts its effects by activating the cAMP-dependent protein kinase, which transduces the signal through phosphorylation of different target proteins. The inactive kinase holoenzyme is a tetramer composed of two regulatory and two catalytic subunits. cAMP causes the dissociation of the inactive holoenzyme into a dimer of regulatory subunits bound to four cAMP and two free monomeric catalytic subunits. Four different regulatory subunits and three catalytic subunits have been identified in humans. This gene encodes one of the regulatory subunits. This protein was found to be a tissue-specific extinguisher that down-regulates the expression of seven liver genes in hepatoma x fibroblast hybrids. Mutations in this gene cause Carney complex (CNC). This gene can fuse to the RET protooncogene by gene rearrangement and form the thyroid tumor-specific chimeric oncogene known as PTC2. A nonconventional nuclear localization sequence (NLS) has been found for this protein which suggests a role in DNA replication via the protein serving as a nuclear transport protein for the second subunit of the Replication Factor C (RFC40). Several alternatively spliced transcript variants encoding two different isoforms have been observed. [provided by RefSeq, Jan 2013] (NCBI Entrez Gene Database, 5573)

Genes (142):
ARCN1 EBAG9 TOR1A RAC1 DAP3 KARS1 NSF DYNLL1 ATP5MF SLC35A1 PUM2 RXRA ATP6AP1 GLB1 SEM1 CYC1 COX6C COX4I1 RBCK1 SARS1 MYL12A IST1 GMFB LAMP2 ARPC5
TMEM59 MTA1 EEF1D RAN ENSA SP3 RAD21 PHF3 SUMO2 UBE2A TIAL1 HADHB TUG1 FBXW11 DCTN2 YWHAB ATP6V0E1 CAPZB PPP1CA MBD4 LYPLA1 UBA1 ATXN2 COPS5 EFCAB14
COG4 SOD1 NEDD8 GANAB JTB ATP6V1H PDCD6 PSMD7 TMBIM6 HSPA8 DRG1 CLN3 PUF60 PRKAR1A PSMB2 BCAP31 PPP2R1A SNRPE SMARCD2 SRP9 XPC SSR2 NDUFA2 DYNC1I2 ARF5
COX6A1 METAP1 MYL12B SEPTIN2 ARFGEF1 BANF1 CTDNEP1 TADA3 RPN2 MTDH SDHC AP3D1 COX8A NDUFA1 PSMB6 STARD7 TMED2 SETD3 ABR CALM2 SUMO1 FAM120A SPCS2 UGP2 PPP1R11
BZW1 GATD3 CANX WBP2 SEPHS2 RAB5B ATOX1 ZNF638 PIGC AP2M1 KDELR1 EIF4E2 TRAPPC3 UQCRB MORF4L2 GPAA1 PSMB4 MDH1 MARCHF7 COX7A2L VGLL4 RAD23B PSMA4 COX7C PRPSAP1
CAPZA1 AHCYL1 RAB6A CLTA SDHA CNIH1 PPP1R7 COX5B DNPEP NCBP2 RAB1A PGK1 HSBP1 ARF3 GORASP2 CFDP1 YWHAZ

Link: http://www.broadinstitute.org/gsea/msigdb/cards/MORF_PRKAR1A
